Gene set: PMC4154646-pgen.1004566.s014.txt--Down With EZH2i In MMSET-low Cells
Species: Homo sapiens
Database: Enrichr library Rummagene signatures
Study: PMC4154646
Set type: gene sets mined from supplementary tables of open-access papers
Resource: https://rummagene.com/

Labelled down (253):
ADAMTS1, ADAMTS10, ADAMTS2, ADAMTS20, ADTRP, AKR7A2, AKR7A3, AKR7L, ALB, ALDH1A3, ALDH8A1, ANKDD1B, ARHGAP31, ARHGEF4, ASB4, ATAD3A, ATAD3B, ATAD3C, ATP5MG, ATP5MGL, B3GNT8, BCL2L10, BRME1, C1QTNF12, C1QTNF3,
C2CD4C, C8G, CADM2, CCM2L, CCR5, CD180, CD200R1, CD200R1L, CD24, CD244, CD52, CDH4, CFH, CGREF1, CHDH, CIDEC, CITED1, CLEC1A, CLEC4A, CRISPLD1, CTNND1, CTPS2, CXCR3, CYS1, DAPP1,
DHRS2, DLEU7, DLK2, DNAAF11, DNAAF4, DNER, DOCK1, DRC10, DRC12, EBF3, EFCAB6, EFCC1, ELFN1, EPHA7, EVA1A, FAM229A, FBLN5, FCRL1, FCRL2, FGF14, FGF22, FKBP1B, FLT3, FOXN4, FREY1,
FRMPD1, FSTL4, GALNT4, GCNT3, GIMAP8, GNG12, GNG4, GPC4, GPM6A, GPRC5D, GREB1L, GRHL3, GSTP1, H2AC7, HAMP, HES7, HLA-DQA1, HLA-DQA2, HMGA2, HOXD1, HS6ST2, HS6ST3, HYPK, IFIT2, IGSF6,
IL24, INHBC, IQCJ-SCHIP1, JCAD, JCHAIN, KCNC3, KCNE2, KDF1, KLF14, KLHL23, KLRC1, KLRC4, LAMB3, LCP2, LDHD, LEFTY1, LSMEM2, LYPD1, MAB21L4, MAL2, MAPK4, MMP9, MOXD1, MRAP, MTTP,
NALCN, NEURL2, NGFR, NOS3, NPTX1, NRN1L, NT5C1B, NT5C1B-RDH14, NTNG1, OLFM2, OR56B4, ORM1, ORM2, OSCAR, PDE1B, PDE4B, PFKFB1, PHACTR3, PIPOX, PJVK, PKHD1L1, PKIB, PLA2G10, PLLP, PLPP3,
PMEL, PNMT, PNPLA3, POC1B-GALNT4, POU3F3, POU4F3, PRICKLE2, PRKCZ, PROCA1, PRR15L, PRSS1, PRSS2, PRSS3, PRSS3P2, PTAFR, PTPN6, PTPRCAP, PTPRE, PTPRN2, PXDN, RAB38, RASL10B, RDH16, RHCE, RHD,
RLN1, RLN2, RNF208, RPRM, RRH, RSPH1, RSPH9, SEMA3F, SERPINB6, SERPINC1, SHC2, SIM1, SKOR1, SLC12A5, SLC14A1, SLC14A2, SLC25A2, SLC25A21, SLC25A41, SLC43A3, SLC45A1, SLC6A3, SMIM24, SOAT2, SPATA32,
SPINK4, SRGAP3, SRPK3, ST6GALNAC2, STARD6, STK32C, SUSD4, SV2C, SYCP2, SYNE4, TAS2R3, TBXT, TCERG1L, TDRD12, THNSL2, THSD1, TLR3, TMEM132E, TMEM139, TMEM176B, TMEM204, TMEM89, TNFRSF13C, TNFRSF18, TNFSF13B,
TOX, TPO, TPRG1, TRIM17, TRIM9, TRMT9B, TSNAXIP1, TSPAN32, TSPO2, TTC36, TVP23B, TVP23C, TVP23C-CDRT4, UNC13D, UPK3BL1, VAMP5, VEGFC, VGLL3, VHL, WFDC3, WNT16, ZBP1, ZFAND4, ZFP82, ZNF385C,
ZNF670, ZNF790, ZNF880
